Organism: Mus musculus
Source: Enrichr library MGI Mammalian Phenotype Level 4 2024
Set type: genes associated with a phenotype
Resource: http://www.informatics.jax.org/

Genes (10):
Flna Nipbl Hhex Ift172 Baiap2 Dnah11 Hand2 Has2 Mapk7 Cela2a

Gene list: Decreased Heart Right Ventricle Size MP:0003649
